Organism: Homo sapiens
Source: miEAA, miRBase Seed family mature

microRNAs (1):
- hsa-miR-4698

microRNA set: CAAAAUG
